12173052-table1
Homo sapiens, Harmonizome dataset GeneSigDB Published Gene Signatures

Study: PMID:12173052
Link: http://genesigdb.org/genesigdb/signaturedetail.jsp?signatureId=12173052-table1
Set type: PubMedID
Association: gene-PubMedID associations by PubMedID of publication reporting gene signature
Measurement: association by data aggregation

Genes (26):
AHR, AKAP12, ANKRD1, BMPR2, CAV1, CAV2, CCNB1, CHI3L2, DSP, H4C15, HDGF, HMGA1, IGFBP3, KLF10, KLF6, KRT8, MIF, MMP12, NME1, PLK1, RRM2, SFN, TIMP3, TNC, TOP2A,
TYROBP
